NR1H3 (nuclear receptor subfamily 1 group H member 3) (part 1 of 2)
Homo sapiens, TFLink, small- and large-scale evidence

Targets (5276):
ATP2C1, CCRL2, NAMPT, S100A10, CRYGS, CCDC138, FANCC, CCAR2, TMEM69, B4GAT1, BTBD18, TBCE, PSMF1, TOMM6, NVL, SGTA, CHD9, RAD1, CD70, WDR25, B2M, PALM, MPZL2, SNX5, CENATAC,
POF1B, FNTA, RALB, TRAPPC3, ARHGAP29, DAXX, DEAF1, FIS1, LYPLA2, CHMP4B, SCIN, PSMA3, PRRG2, ATP2B1, PCBP1, ING2, GTF2B, LSM5, WDR93, ZNF706, KCTD16, PAQR4, RPS15A, CD68, CBLL1,
MCM3, MCCC2, CHD4, COA1, DUSP16, ARMCX5, ETFB, ABCC10, PLRG1, ATP5MJ, AMD1, PSMD11, CD2BP2, LGALS9C, SEPTIN8, PRRG4, PTPRJ, RPS14, KLF3, BAP1, YIPF4, HERC4, TMC4, RFFL, FOXN2,
NTHL1, NDUFB3, EEF1G, TACC3, BLVRB, DMAP1, CT62, COL16A1, MTERF1, IL20RB, CHN2, UBE2F-SCLY, RPS10, WDR45, KDM1A, TRBV30, PTCD1, AMIGO2, DEDD, WDR24, ARMC3, COPS2, ATP5F1B, TMEM156, ETAA1,
LLPH, NUDT16, CYP4F8, ABCG5, SUPT4H1, H2BC4, DPH7, AXIN2, SAP30BP, AP2A1, EMILIN2, LMTK1, PKD2, HNRNPLL, SLC22A3, DLG5, MADD, PARP6, CHN1, ANKZF1, POLR3B, PRSS23, BAG3, IFT38, LRRC23,
CLDN16, RPS29, NOPCHAP1, SAXO2, ZNF684, FAM133B, SRPX2, TSC2, PIGB, NUDT19, WFDC2, ITPKC, STRN4, COMMD4, ZSCAN25, SPIRE2, MOSPD1, TNS1, HLA-DMA, PPP6C, ZNF473, CYB5R4, TMEM60, DNAH9, MTERF3,
GLB1L, RPL34, UBB, S100A11, COG3, GOLM2, RSPH3, MYO5B, SHROOM2, GINS1, RPL36A, UCHL5, NIPAL1, CTNNA2, TATDN3, DDR1, RERGL, GIGYF2, STAG1, HEXA, ZNF787, PRKAB1, PLOD3, CDK2, SGPL1,
TSC1, KRT20, PDCD6, PPIP5K2, ABHD5, FBXO32, AJUBA, CHST11, FLNA, MRPL17, ANXA2, AVL9, ACSL3, MAPK8IP3, TNRC6A, TMEM105, TSPAN32, MTHFD2, NDUFS7, SASS6, LAMTOR2, AMMECR1L, NAGPA, FGF21, ETHE1,
TNFRSF11B, RAD23B, ITGBL1, MLEC, SPNS3, EEIG2, ERGIC1, MTX3, ASNSD1, B3GAT3, TRPM4, VPS53, NAV3, BRAP, HSPH1, COX7C, EXOC6, ZNF280D, ZNF225, TBC1D16, ZNF841, MED20, SLC23A1, ANXA11, EEFSEC,
CUBN, TUBA4A, SQSTM1, PIP5K1B, THAP6, SLC16A1, SUPT7L, SFTA2, MTMR4, IRAG1, ALDH3B2, ALG1L1P, NDUFAF7, GPBP1L1, ABCB9, ZNF22, TRNAU1AP, TRIP12, GCHFR, SIRT6, LRRC8A, POLR2C, PSMG4, NDRG1, PET100,
BRIX1, LARS2, WNT10A, C8orf33, NR2F6, ZNF226, TMEM135, ZNF205, GLYCTK, MALL, PCTP, HMGXB3, METAP2, NFYC, CBR1, ATG5, GDF15, PLXDC1, LAMA4, NUMA1, PIK3R1, SCAPER, PAIP2, STAT2, LAMA2,
GALNT9, WDTC1, GPATCH3, DDR2, OVGP1, ZNF425, CTDNEP1, MTRF1, BICD1, SECISBP2L, ARMH3, NET1, COTL1, ANKRD2, ZNF384, METTL1, PKDCC, RASGRP3, GNAI2, MRPS22, CAMTA2, GRB7, EPS8, TLN1, NOL10,
TFAP4, SSH2, RNF145, ITGB8, HEPHL1, PGCKA1, PDXK, LTBP1, AKR1A1, TBC1D4, PUS1, SNRPB, SDSL, VPS72, ANGPTL1, ZNF232, DPF2, GPCPD1, PRKAG1, IER5, NFKBID, TNFRSF10B, OAZ3, RBP4, COX6A1,
KRT5, SLC16A4, ITGAX, SCRN2, MGAT4B, USE1, PRR7, MRPS24, C9orf152, RPL3, SUB1, MEF2C, CPNE2, RAET1L, CDK19, POMP, DNAJC5B, CREB3L4, APLP2, WRAP53, EXO5, FKBP3, WNT1, EEF1B2, SMG8,
SOX13, METTL18, CCHCR1, ZNF219, NFKBIZ, GPR37, FASLG, RXFP1, DCAF1, LEMD3, CEP112, CXCL2, POP4, BLOC1S1, ZG16B, ZNF398, RAD54L, CCDC9B, ZNF417, PNRC1, SYMPK, FABP2, H2AC12, NOC3L, MARK4,
AKAP9, NDUFV2, USP43, TRAPPC12, MAPKBP1, TAOK3, APH1A, COPB1, SULT2B1, PXMP2, MAPK8IP2, H3-3A, ERI1, CHD1, VEGFA, MACC1, AFAP1L2, SPIN3, HOXA11, C1orf52, BZW1, RUFY3, SLC4A1AP, EML2, STK17B,
CD276, PAK4, CERS2, AXDND1, UBL5, OCLN, LONRF3, UAP1, PRR5L, ABHD17C, PRRT1B, SNORC, PPP1R9A, PEX3, C4BPB, TYW3, ACTR6, MMUT, RPL41, RAPH1, OCIAD1, EXOSC7, ABCA7, NRP1, VPS13C,
ZNF3, PCF11, HAGH, EPS8L3, SLC19A1, TEAD3, AMN1, NMRK1, NR1H3, BATF, CASP8, ZNF443, ABCA9, MALSU1, EYS, SI, CCL15, DDX51, GAN, DNAJC11, TRIM52, MRPL34, ASDURF, HNMT, ABCG1,
H2AC21, SLC41A3, SHTN1, TTC22, ATOSB, ALG1, ELOVL6, INTS2, STX10, POLR1F, FBXO33, SIK2, PRPF6, CXCL8, RSF1, ZNF575, FHL3, ZBTB42, EEF1D, UTP14A, FAM228B, NECAB3, SDHAF4, TM9SF2, SLC3A2,
GMEB1, PPP1R14D, EPS8L1, DZIP1, TEX12, HAS3, TFF1, ISLR2, COPA, RPS27, CDH1, TLR6, ECT2, TPM1, POGZ, BCL7B, KAT5, CISD3, PATL1, FASTKD2, MMEL1, SKP1, TMEM63A, LSP1, LINC03040,
MBTPS2, ZBED3, PTPRF, LRPPRC, COASY, MB, PCBP2, BAK1, SRI, VLDLR, CKS2, ING5, NELFE, RASA1, FBXL16, BBOX1, HTRA2, TBC1D5, ADAP1, ZBED6, ZCWPW1, PPIF, PIKFYVE, SRA1, TMPRSS13,
PSMD14, NR1H4, SH2D5, ASPSCR1, TOR1A, FNIP2, PTPN21, COQ8B, TCEANC, PRICKLE3, SVIP, B3GLCT, ADAT3, CCN2, TMCC1, PRR13, BYSL, PHGR1, SLC31A1, SLC15A4, GLRX5, HTR5A, PRUNE1, PAAF1, CHCHD2,
ARL2-SNX15, PCID2, ARID2, PPP6R1, C3orf52, MAP3K7, CELSR3, BRWD1, GATAD2A, NUP214, METTL2A, GUK1, ZNF142, ME1, NFIB, VILL, SLC50A1, KDM5B, CYCS, BORCS7, MID2, CLASRP, HSPA8, H2AC6, XIAP,
NHSL1, ZNF212, COX4I1, GPR158, ACAD10, PCED1B, LSM1, JMJD1C, DPP9, TSPAN6, SP100, CNGA1, LETMD1, SPRR3, PLEC, TBC1D14, MOCS3, PGK1, PDCD7, MDM2, TIMM23B, UROD, SLC39A13, THUMPD3, CRYBG1,
RAB21, ABL2, RRAS, THPO, HPN, MGME1, SKIC3, PRDM10, TMCO1, LIMS1, AHCYL1, STING1, PDS5B, ARPC1A, ZNF354A, HNRNPAB, STXBP1, IGSF9B, HGD, FBXO4, GOLM1, GDPGP1, DIP2C-AS1, LIMA1, CLN3,
SLC11A2, COQ3, UBXN4, CIAO2A, FYN, PHRF1, MIPEP, CP, TBCB, SNAP91, FOXA1, RGS5, NEURL2, SYT12, SMIM26, ARL2, ADGRE5, S100A14, ZNF433, KIAA0319, NUBP2, SLC36A4, ORC3, CCDC12, ESF1,
STAMBP, LRRC36, ANKRD13A, CCDC83, ADCY7, MESD, DR1, PARK7, HSPBAP1, TAF5, GDE1, ITGA7, MAD2L1BP, MRPL49, RIPK3, DTL, MICALL1, STARD10, P4HTM, ARRB1, GEMIN7, MRPS11, RTRAF, ANKRD24, RPL29,
PNPLA8, MTG1, DNM1L, LRRC28, STAT4, ARL6IP5, SLC2A4, PLSCR5, SUPT5H, TMC7, CTNNBIP1, RRP15, RABEPK, VPS11, NFXL1, PKP2, RETREG2, RLF, COL7A1, DDX55, GCNT3, COX6B2, TRIM29, TJP3, CTNNA1,
TMBIM1, IVL, SLC22A10, GCLC, LSM2, MFSD11, MOGAT3, ID2, GSTA4, WDR36, COPB2, ITCH, SH3RF2, GDA, TRAPPC13, CD164, LAMA5, H3C1, MAGOH, ALDH18A1, INTS5, MRPL46, ZFP36L1, CLCN3, DDB2,
TLDC2, DUSP10, NELFCD, TEFM, ATL2, SLC15A2, BRD10, RSU1, EIF2B4, EIF3K, GCKR, VAPA, RNF2, TLE4, FAM135A, VWA7, PTK6, MBP, TMEM184A, ACP2, MDH1, TLE6, TMA16, TAPT1, POFUT3,
GOLPH3, VWA8, AURKA, PLEKHM1, AMOTL2, SGF29, BABAM2, AAAS, UQCC3, CALM1, LUC7L2, PDK1, NXT2, ALDH3A2, DDX46, UTP23, TCF12, SRP14, CDC42EP1, PCNP, ERBIN, CEBPZ, KYAT1, TFDP2, MRPS14,
GLRA1, HRH1, ZC3H6, ZFYVE1, MIGA1, WWC2, NUS1, WWP2, AFG1L, PLTP, PPIL3, SNRNP200, ITGAV, RRAGA, FOXQ1, USP30, PDLIM1, RRAS2, ARK2N, BCAM, TMEM33, NOL12, PIGW, CD274, MKKS,
MRPS15, SERTAD2, VGF, AQP3, TATDN1, WWOX, PRSS22, TTLL13, SLC38A2, GLIS2, SULT6B1, FABP3, PHLDA3, CUEDC2, JAK2, KLK8, ASB14, REXO2, ANAPC5, CYBA, ADGRL2, ALG14, SDC1, ERCC5, NUB1,
ZBTB40, DNAJC16, SLC25A27, ADGRE1, TIMMDC1, RPL36A-HNRNPH2, HES4, CNOT12, PSMG3, BAG4, TNFSF15, MYO18A, SLC7A7, ATP5PB, OTUD3, SYT7, USP2, TFAM, ZBTB35, RPL10A, TWNK, CEP89, GOLGA3, RANBP2, PHYH,
MPIG6B, STXBP4, MYOM1, CLIP1, POLR2I, STK25, SIGIRR, YKT6, TRIAP1, PTPRN, NLN, GPA33, TMEM79, IFT172, BBS1, UBL4A, SHB, SNAP23, EIF2S2, PARG, MAP3K9, SLC35D1, CSNK2A1, TDG, OSBPL7,
FANCD2, TRDJ1, MTHFD1L, ZC3H11D, TGIF1, LAT2, PPARD, FLOT1, BDP1, GRAMD1A, SLC7A6, PSMC1, CTSB, SEPTIN10, COQ9, CELF1, SMARCD1, ARRDC3, RBM14, MYL6, MTARC2, ZFAND6, B3GALNT1, FAM25C, DDB1,
CHD8, SEMA4B, WDR70, NECTIN2, ANKRD13D, SERINC3, SPAG4, MXI1, LTO1, C2orf42, IWS1, CCN1, SIAE, COLQ, TUBB2B, ARPC3, TTLL4, BNIP2, ADGRG1, STARD4, RGS2, HELZ, UTS2B, LTB4R2, IQCK,
PPP2R3C, AFF1, CASTOR3P, ZBTB17, H2BC9, MYOM2, DCLRE1C, LAMB3, SNRPB2, ENTREP3, SEPTIN9, MYH14, PPP6R3, THUMPD1, SLC28A1, TTC24, SMAD1, NOP9, ARHGAP12, SSTR1, WDFY2, LRR1, ABI1, P2RX6, SLC38A9,
TUBB3, IRF9, GMDS, PTRHD1, CFAP45, RND2, PIH1D1, HEXB, SLC25A10, ZNF514, CDC20, CRKL, CCAR1, BCL2L12, KLC1, CUL7, TACC2, JADE1, ST7L, MEST, USP37, KMT5A, NAXD, SLC25A36, SDF4,
PLEKHA8, PLXNA4, RIOX2, TSPAN1, POGK, UBC, ZKSCAN5, ZEB2, UBR7, PLEKHG1, ATP5MF, SIDT2, CA9, CREM, RBKS, CDHR4, BNIP1, MORC2, PCLAF, FGF7, PXT1, FBP1, TXNDC17, MTRFR, OGFOD2,
ZNHIT1, GRHL1, MYCBP2, POLR3G, THAP12, PCK2, ADAM17, UTP3, ID3, CIDEC, DNAJB12, NEK5, EIF3F, CUL3, CARD10, MAP3K8, SCAP, MRPL24, SUCLG1, BCS1L, PPP1R18, PTGR1, CDC50B, SH3BP4, INTU,
KAT14, BUD31, UCP2, EIF4E, FKBP15, ERBB3, LTBP4, RPL7A, ARNT, ALDH7A1, TRMT61B, SNRPA, NLRX1, GOLGA7, LAMTOR3, CLHC1, KIF2A, YTHDF3, ABHD13, LAPTM4A, RND1, FMO5, PIGBOS1, DUS4L, TIMM23,
KRABD2, MMP1, LIMK1, GABRE, SLC45A4, BTRC, METTL13, ZNF444, H2AC4, UGT2B7, MKRN1, CSDE1, PKN2, FCSK, MRPS2, CIC, MED28, ACAA1, DHRS3, SRSF7, EHHADH, MRPS18B, VWA5B2, ZP1, C5orf34,
BACE2, SLC27A4, PPP1R12B, KRT10, SH3BGRL, CACNB3, TUBGCP5, COX7A2, RPL5, TRIM23, MRPL9, RPL26L1, LRRC47, MRPL18, RPS6KA1, GNS, VCPKMT, CDCA7L, GAD1, GALNT10, ASRGL1, KLHL12, ARHGAP27, PGBD4, LRP1,
EPHA2, PHB1, GMFB, DEDD2, NGDN, ZNF704, EIF4A2, TCF25, FOSB, ISCA1, TBC1D12, USP3, SCLY, SPTLC2, C2CD2, KLHDC4, PNRC2, RAB7B, IQCN, RDH13, CBY1, SRP72, SPATS2L, RABL3, MTHFS,
NDUFB9, CYP3A4, ZNF585B, DMAC2, HOPX, DENND4B, ITFG2, RAB11FIP3, MRPS31, NOX5, YOD1, COMMD9, ANO6, TMED3, FAM178B, MTPN, ETV4, PPP1R3D, CSTPP1, NCEH1, LIG4, SEC13, PTPN12, GON7, ARPIN,
DRC10, NFX1, UVSSA, CEP350, MRPS35, HMCES, UBA6, ATXN2L, AP3B2, ESYT2, AP1M1, PGAP2, RPS12, CABP1, TBX15, BIN1, ABCA4, PGM2L1, KDM5C, HMGN4, CLNS1A, AZGP1, HSPB1, RC3H2, GTF3C5,
SLC17A4, MARF1, MARS1, MIEF1, TPRN, TRIM31, SGMS2, GTF2H4, RNF19B, BDH1, ILRUN, ZSCAN16, RINT1, SBNO2, TBCCD1, MBNL2, ATAD3A, EWSR1, DTX3L, UBALD2, PHYKPL, TRAF7, TRIM15, ZNF611, PPIG,
BTAF1, PHLPP1, PRIM2, CRYBG2, CDK6, TEX15, WWC1, MTRNR2L1, RASA2, BAZ1B, GLOD5, PTPRH, SEL1L3, PPP1R16A, KCNA6, SDCBP, CAPG, ARHGAP11A, ZNF280C, CCL15-CCL14, ELL2, INPP4B, PMEPA1, UGP2, UFC1,
TAB1, H2BC21, MAIP1, SLC35A4, ZNF740, UBXN1, NDUFA11, POC1B-GALNT4, TIMM8B, SH2D6, ZNF169, TINAG, PPP4R3B, ERAL1, SNRNP27, LMTK2, BCL3, RHBDF1, LARP6, SYNGR3, PIGK, KIAA1143, ANXA2R, REV1, SLC47A2,
ZBED8L, TCN1, SRSF4, TUFT1, RPL35, APLF, SPSB3, NHERF1, TRMT10C, MCCC1, YBX3, ZNF432, CARD8, RBM3, IRF2BP1, ZNF284, NFE2L2, KDM3B, MDC1, SF3B6, RPP25L, RBM17, UBE2I, ARID1B, PIWIL2,
FGFRL1, EEPD1, CDC42SE1, ANXA3, NWD1, TKFC, VRK3, DNASE1, EPB41L4B, TUBGCP3, EDC3, RALGAPB, TRABD2A, NABP2, ANO7, TRIB3, EIF4G2, RGS20, PRORP, IKZF2, VIL1, NEDD4L, RAB2A, CCDC57, SNRPD3,
JMY, ZC3HC1, RNF6, PAK1, BCL11B, NAT8, TBC1D23, LMNA, KRT16, KDF1, CDC23, LRRC31, UGT2B15, TGDS, H2AC20, PMS2, SLC43A1, IGSF21, NECAP2, NCMAP, ABCA3, AKR1B1, RNF115, PIK3AP1, BLCAP,
PELO, PYM1, SNRPD1, PIH1D2, LIPH, PRMT2, DNASE1L1, LPAR6, CHCHD1, TSPAN13, PIM3, CPLANE1, NCAPG2, HIKESHI, TNK2, BEST3, CPT1C, MRPS23, BCL2L11, RBM45, MDP1, AP3S2, RNF185, NLRC5, SPIN1,
MIA3, ERBB2, CCND1, NUP54, FAM149B1, CCT4, MGST2, SPHK2, UBA2, DDX19A, MYOM3, MYRFL, WDPCP, CLINT1, KRTAP3-1, MRPL38, ACVR1, LRRC1, ZSCAN30, SKA1, PRR15L, NOLC1, ZNF184, NPAS2, HAUS2,
IQANK1, DOK4, HYCC2, IFNGR1, PATJ, PPP5D1P, UEVLD, CCDC125, TAP2, TRAPPC4, SHOC1, PSMD12, PCDH7, TBL1X, BFSP1, LRTOMT, LGALS1, PAK6, UTP25, PNPLA4, SRSF10, VPS29, CCDC186, PER2, ADAMTS3,
MC1R, SCNM1, CAMK2N1, UXS1, EFNA3, SRPRA, DCAF11, SEC31A, STEAP1, GABRP, MRPS33, CAMK2D, STAG2, SNX31, SLC25A13, MCFD2, CATSPERB, CCT7, POU2AF1, CYTH1, DNAJC17, UBE4A, MED23, SGPP1, ADGRF2P,
TNFSF13, ERAP1, GOLT1A, SP110, MCM8, TIPRL, TMC1, BSDC1, TBC1D17, MITD1, ECE1, PCYT1A, YAE1, SPECC1L, YWHAQ, TRAPPC14, KRTCAP3, NDUFA9, CYP2B6, C15orf40, CDKAL1, ARHGEF16, TTI2, PPP2CA, NCBP2AS2,
DMAC2L, PARL, F2RL1, MRNIP, EIF5A2, ZNF484, KCNJ11, ZDHHC23, TM4SF4, COLEC11, SRSF8, DEF6, RCC1, CEP95, TNS3, TRAK1, MAPK3, PGRMC2, PTAFR, RPL26, SCN4B, GORASP2, TJP1, PLPP3, HSPD1,
TYSND1, BPI, XRN1, RALY, SLMAP, LGALSL, HDDC3, PRELID1, TM4SF19, SREBF2, CYP4B1, TRMT5, SP140L, KSR1, IER2, SPINK5, HECTD3, MEIS1, HSD17B12, LBH, TRA2B, KRTCAP2, SEC14L1, SNX1, ATXN1,
FNDC3B, MAML3, C5orf52, ALCAM, PKN3, C11orf98, TM4SF5, BUD13, ZCCHC8, ING1, POLD3, IFT88, MUL1, SOCS3, ATP6V1G2, ENPP3, DDAH2, SLC52A2, STEAP4, ABTB2, PECAM1, CALHM5, VPS37B, GPT2, IFT46,
CCDC88A, PNPLA1, CRLS1, PAOX, MSMB, SLC35B1, HTD2, TBC1D22A, PLAUR, SUN1, CDKL3, CDC42EP4, ATP6V0E2, ZNF780B, POLDIP3, COXFA4L3, B3GALNT2, SUGCT, MYADM, TPD52L2, RPS25, CASZ1, FUNDC2, FAM117B, DUSP12,
KCNIP2, NDUFC2-KCTD14, MARCKS, TLCD4, SEC24C, GNAL, NPIPB8, ARL5B, CAPS2, PARP2, EPM2A, TLCD5, BANP, SLC52A3, ELOVL1, NSUN5, WDR5, POLR3E, KLRC4-KLRK1, ILF2, TNRC6C, FUCA1, CDK12, CUL4A, GHDC,
MTMR2, CEPT1, SLC29A3, RPH3AL, ELK4, CPSF6, CLK4, CTR9, EFNA4, ACTR3B, TCERG1, TRIM3, HSPE1, GIN1, EHD4, SNIP1, EREG, LPCAT3, SLC39A8, ALOX5AP, CLDN2, FKBP8, MRPL35, SUDS3, EME2,
ABCC2, AGBL5, CCDC82, SBF2, ZNF687, HEPH, RBBP8NL, ANKRD13C, PTPRZ1, ARPC2, DUSP6, TMEM216, BICDL1, POLR3C, CDK5RAP1, RIN1, GALNT8, GABARAP, ANKRD28, SMG7, SLC9B1, SPHK1, SLC35E4, SLC20A2, SEMA3A,
POLN, MRPS17, MANSC1, ADPRS, ZNF92, AMOTL1, TMEM245, DBR1, GTF2H3, MAPK8, VWA2, HYI, ZNF2, ZNF579, LLGL2, EOLA2, SPRYD4, FAM193B, STON2, RASAL2, NCSTN, UMPS, MED25, MCM7, RPS8,
IRF2BP2, F12, VAV1, C1orf116, PROSER1, GGNBP2, NDUFS5, VPS51, BAG2, FAM25A, SETD7, KCNK10, PRSS1, TRMT1, DMGDH, NUP107, SIX4, TMEM53, NOP2, SFR1, SIRT2, MTMR11, AOPEP, ARHGAP1, POLR1H,
IDH3B, TEX14, CCDC97, PLAAT3, CETP, ZNF627, DHDDS, FGD6, DPY19L3, RIMOC1, AQP7, S100PBP, CCDC47, APOM, APOL6, GNAQ, TRIM47, EPOR, SLC60A1, RASAL1, SIL1, MFAP4, PDCD11, MEIS2, PTPA,
PPP1R15A, NEK1, FHL2, SSBP2, CD80, HSP90AB1, FASTKD1, ATXN1L, UBQLN1, KMT2C, POLA2, MCEE, HIGD2B, RHOF, ACY1, THG1L, COQ2, NBAS, C18orf32, PHLDA2, TRIP10, TXNL1, KPNA4, NMNAT1, AP4M1,
POU2F1, STK31, TLCD3B, MEMO1, DYNC2LI1, SLX9, TMEM222, SMAGP, BMS1, TIMM50, TSC22D4, SLF1, SERPINB8, HK1, UMODL1, HNRNPF, FBXO38, SLC33A2, RPS26, MX2, CEP76, ODAD1, NAPA, RRM1, ZNF44,
CREB5, PPP4R3A, PRKN, CYP2R1, PINX1, PIDD1, AP5M1, DYNLRB1, OGA, RNF103, C6orf52, CDC34, KATNA1, FTSJ1, PLOD2, CYREN, TMEM181, SYNJ2BP, MBLAC1, FNTB, FNBP1L, C11orf68, DNAJB4, ULK3, DDOST,
PPP1R10, ZNF207, MED30, FH, MALRD1, KEAP1, NR1H2, GNL3, AKTIP, MAP3K5, IL13RA1, INSIG2, AKR1C4, ABCG4, AIG1, DFFA, REV3L, SMAD3, MGP, EMC6, PLEKHB2, TRIM56, IST1, SEMA3E, MAP1LC3B,
PTPN4, CRTC2, MRPL20, RAPGEFL1, FAM43A, CAMP, SRRM1, NCOR2, RPS20, CYP1B1, SNAPC3, POM121C, ATF1, ZNF148, S100A3, ERP27, OSBPL8, ZNF789, F3, FAM162A, COQ4, AMPD3, CEBPD, ZNF581, LRRC74A,
ANAPC10, GLG1, LGALS3BP, NKAPD1, LFNG, GGA1, DIP2C, STAT6, MNAT1, AKNAD1, CNIH3, ACO2, MRPL58, MPG, AKR1C3, PSORS1C1, LINS1, BANF1, ZC3H10, DLGAP4, ASB7, TSPAN12, FURIN, PRSS2, SCAMP5,
MYO1D, ATP6V1G2-DDX39B, TNRC6B, ALKBH2, SLC39A3, ZNF326, RPL24, KRAS, NAPEPLD, TACO1, TMEM8B, NHEJ1, CARS2, CEBPZOS, C2CD3, G6PC1, KLK9, IGHMBP2, TPD52, INO80D, RALGDS, CPNE3, ZNF474, ZNF622, CENPP,
FAM174B, PDLIM5, GID8, SEC16B, NME7, HDAC5, AVPI1, SCARA5, RWDD1, ZNF843, LTA4H, SLC22A4, GBP2, MITF, CIITA, RNASET2, PPFIA3, MTOR, PPID, ACTB, CYP3A5, OTUB1, NECTIN4, MED24, ZKSCAN3,
PCSK5, C4orf46, UFSP1, HLA-G, SMG1, GFUS, SLC35E1, ZNF510, MAZ, TSHZ2, SLC7A11, RCHY1, CDKN2C, PROX1, AAMDC, FBXL19, PLEKHJ1, UBASH3B, CRIPAK, RPL13A, C12orf57, FZD1, FUCA2, TUFM, CGN,
MRM1, TSSC4, ADSS2, EFCAB14, MAST2, SYF2, AKAP13, TARS2, IBTK, ADGRF4, UNC45A, ERGIC2, PRSS3, SMIM10L2A, INO80B, MED4, AP1G2, ZNF76, EVA1C, RIPOR2, DCP1A, TPR, GATB, DYNLT3, NFKBIL1,
LGALS4, CSTF1, ALDH3A1, SUCLA2, RUVBL1, ACYP2, HOXA9, AASDH, PLA2G4C, SPRY1, NR2F2, XRRA1, LRIG3, ANKRD17, DPY19L4, AKT1S1, CDK5R1, CRIP2, HSPA1A, PHF12, CPNE1, FAM120B, DPY19L2, TMEM41B, ESR1,
CBLC, CLDN7, H2AC11, RPS15, WDSUB1, PRMT2IP, BAZ2B, SRFBP1, ZCCHC4, SLC26A4, DPYSL2, FDFT1, MGAT5, EXD2, LAMP1, RAPGEF4, GAS2, MDH2, NDUFC2, NANP, NR2F1, CLDN6, PLA2G4B, HDGF, RASA3,
ATXN7L1, PMPCB, CDS1, KMT2B, TMEM165, CNBD2, CSNK1G3, SDHAF3, RILP, BCAR3, SPOCD1, JUP, PSMD9, KHDC4, PROS1, COMMD6, LMO4, SCP2, COMT, PSMD3, TRMT13, TFPI, LRATD2, SLC51B, PBRM1,
FBXO46, ZGRF1, USP54, RRP9, IL17RC, CRTC3, SAMD4B, S100A4, MAB21L4, SLC25A3, MIR1915HG, YME1L1, BCAS1, SCFD2, ICMT, MARCHF5, AP1AR, RMND1, C1GALT1, EEF1A1, ZNF23, SMS, TIMP1, BCL2L15, AGAP3,
ABRACL, RBM48, STX3, SMG5, NOS3, NKIRAS1, ZNF799, KLHDC7A, DUSP11, KLHDC10, SNRPC, LAMB4, SLC16A3, DLG2, SNX15, THOC1, HAS2, ZNF646, NDE1, GFM2, KPNA1, PKHD1, FAM227A, PAFAH2, C15orf61,
HECTD1, RAPGEF5, SLC9A1, RPL18, FBXW8, MTIF3, BOD1L1, NUP88, VAMP8, IKBKG, NEDD8, SP5, FGGY, NTAQ1, KNOP1, BET1, SAXO1, TGOLN2, ARHGEF38, PLA2G4A, ADRM1, VEZF1, HMGCR, BCAR1, PAFAH1B3,
DUSP3, MINDY1, FAM227B, UGT1A8, LRRN4, DNAJB11, KRTAP5-7, EEF1AKMT3, SH3BGRL3, LASP1, PSMC3IP, RNF207, CIAO3, SLC71A2, CCDC3, ARHGEF26, PALD1, ADCY3, SPEF2, ODAD4, KLC4, FZD4, RNF144B, GRPEL2, MAPK10,
CLIC1, PDE8A, DST, PMPCA, NNMT, TMEM260, ORC4, ZMIZ1, RTBDN, PDE12, EPHB3, PDIK1L, NDUFA2, ZDHHC4, STK35, RBM47, MIF, ANO3, TMEM129, DNMBP, NIPSNAP2, PPP1R12C, MAP2K3, C1D, POU2F2,
TIA1, CDC6, UBA1, RPTOR, MUC2, DET1, EIF6, RPLP1, SERTAD1, IGLC1, ZNF180, SZRD1, GPATCH8, HCAR2, CHKA, MYZAP, PIGO, ANKRD46, ENSA, ATP5MC3, SUSD1, ARL4A, KIFC3, CAPNS1, SYNJ2BP-COX16,
TM2D1, SLC25A45, ZNF696, ARSD, PHLDA1, BUB1B, CCT8, DAZAP1, DOT1L, PRMT5, WDR77, KIF11, TNC, ZNF836, ODR4, LIG1, LRP3, NHERF2, PCCA, RBM12, IFI27, ADAR, TRMU, BCORL1, USP40,
CAPS, ACADSB, GARS1, UGT2B28, PLA2G4F, AOX1, SCEL, UQCRB, SFT2D3, SLC27A3, TUBB4B, VPS9D1, SIRT4, CCNQ, PTRH2, STX4, ELF5, ANKRD40, CRACR2B, CCDC85C, ABLIM3, LAS1L, ZNF584, E2F6, XTBD1,
CA13, ADAM15, MYO19, LRRC40, COIL, ATG16L1, HAUS5, LPIN3, RND3, IGFBP6, SEMA3B, SLC35C1, GRWD1, ZMYND8, TIMM44, VPS36, ADNP, HOXA6, MAPKAPK5, EIF4E2, HAUS8, CIPC, PIK3CA, LBHD1, MTMR12,
CEBPB, PSMB1, BATF2, ETV1, STK11IP, YWHAG, HPCAL1, RNASE1, TRIM27, HERC5, CUL9, FSTL4, EHMT2, VTA1, AGFG1, OSBP2, NAA15, IPPK, CHMP2B, SERF2, CDK8, NRAS, BAALC, XPR1, CNOT2,
C11orf21, EEF1AKMT4, ITGA3, RUBCNL, CETN3, SCAF1, EIF4B, UQCC6, WDR45B, GJB3, COL4A2, ZC3H12A, RIF1, AIFM1, BEST1, ABCG8, GLUD1, ERCC1, DDX47, MFN1, GSTCD, MAX, TAS1R1, RGS14, METTL4,
UGT2B11, LOC100505841, AGAP1, PLA2G6, PSCA, TJP2, RNF166, EFNA5, PPM1G, NCBP3, RAB3D, ETNK1, PCDH1, RPS3A, ZNF230, CYP1A1, ADGRG3, PADI1, ERVK3-1, IL1B, CYB561, TTC7A, CLK1, VASP, TNFRSF21,
ZNG1E, CFAP418, SACK1H, FBXO31, CDCA3, SLFN12, ZGPAT, ACTMAP, SPINT2, MBOAT7, TP53INP2, TRIM41, CDH26, WDR11, DPP3, GTF3C2, RASSF5, HSD3B1, KRT10-AS1, SRSF5, SEC22B, CARINH, RBMS2, VGLL4, RCAN3,
ITGAE, UBE2D1, PIGT, VANGL2, ARSK, THAP1, CCDC9, PTPRK, SAMD4A, NOTCH1, CAGE1, ZNF629, JRKL, HHLA2, PRPF18, EEF2K, DNAAF11, ACSS2, ANKMY1, AGPS, SLC25A5, NUFIP1, TNFRSF1A, APOH, CCDC107,
EPAS1, KCTD7, PIM1, GPR39, GINS3, RAET1E, TXK, ZBED8, PINK1, ARB2A, CYP4F3, C1GALT1C1L, TBCD, GGH, CCDC88B, MRPL12, NARS1, ZNF860, FOXK2, SMG6, AHI1, HSD17B2, RAPGEF2, IL22RA1, RFX2,
CAMLG, TRIM40, COG8, LZIC, PIERCE1, SEMA4D, UPK3BL1, CPEB3, MIA2, NPC1, PIGU, TOB2, EFHD1, ARHGEF37, MRPL41, MCC, YJU2, CDR2, SNX8, ATAD5, TMEM134, TNPO2, FGF1, CLK3, TXNRD2,
NCAPH2, ITGB6, CHKB, UBR5, MMP10, XBP1, TTC33, TCHP, OMA1, EVPLL, OR10S1, DCTN2, NR1D1, CSAD, ARHGAP32, EMC7, C12orf76, ZFP42, PRPSAP1, INTS10, ARSJ, PDF, ZFPL1, CDC25C, METTL25,
XAB2, EPRS1, CYP2C18, SLC6A6, SPRED2, ROCK2, ARSB, HSD17B11, BTK, RASGRF1, CMTM3, BPHL, PRLR, CBX4, POLA1, ABT1, ELAC2, KLK13, COA6, MUC13, AKR7L, SKIC2, PPP4R1, SCAND1, ECSIT,
AXL, CD46, C19orf47, BAIAP2, ELP3, SPOP, CWC27, TRIM6, SETX, RUSF1, CSPP1, DIAPH1, S100A12, ELF1, C5orf15, TAFA2, PXN, HTR3A, MROH7, CIAPIN1, PEX14, RPS13, CPSF4, CAST, CTSE,
RBM41, CATSPERG, SBSN, EHBP1, RFC2, GOLGA2, CHD1L, BCL2L13, TSC22D1, RAB37, CCDC121, ERLN, XKR9, XDH, EIF2B5, GALNT12, PTHLH, COQ5, EHD1, VARS1, COX6A2, CSTF2T, ZBTB7B, EEF1AKMT4-ECE2, VSIG10,
GPR35, PARP12, MFAP1, EXOC3L4, NUDCD3, AGGF1, BAZ2A, UHRF2, ARHGAP26, MYEOV, RREB1, ADGRG7, NEDD1, KDM4A, MSLN, PCK1, H1-4, NAPB, SQLE, ZNF112, CCDC77, CCDC159, CYC1, MEF2B, VSIG10L,
P4HA1, ZDHHC1, AP1G1, TOR2A, RPL12, DSTYK, SF3A2, AIFM2, CD58, OVOL2, ZNF619, DNAJB1, POLG, MYD88, EXT1, COA4, VNN3P, AP1B1, RPL22L1, ZNF419, CHMP1B, GPT, ZNF761, ALPL, TRABD,
UGT2B4, TTBK2, NSMAF, CCDC33, MSANTD3, TNFAIP8, POU2AF3, NUP155, ESPN, METTL15, RMDN3, AGMO, IFRD1, MUC5AC, RACK1, HYAL2, NACA, STK36, S100A5, POR, SOD2, DRG2, ASCC1, LZTFL1, PTPRM,
ZNF668, CUX1, DNAJB9, TMEM126B, ZPR1, OAS1, ACSL1, DEPTOR, HNRNPU, DTX4, HSD17B14, PLSCR4, COMTD1, ZNF552, TIGD2, DLL1, SSRP1, RPF2, MAP3K13, TMEM120B, HDAC7, NR4A1, PRDX5, FAT1, CDIPT,
ZNF609, PLAC8, TRBV14, ZDHHC18, ECI1, GEMIN6, HBS1L, FIBP, IL32, MAP2K1, TMPRSS11F, SACK1E, E2F7, HSPE1-MOB4, RPAP3, UBQLN4, PDGFA, EPB41L1, SKA3, FBXO34, SULT1A1, AKR1D1, CCDC190, TMEM62, CHEK1
